# ureteric bud invasion (GO:0072092)

Organism: Homo sapiens
Source: miEAA, GO Annotations indirect mature

microRNAs (62):
hsa-let-7e-5p, hsa-miR-103a-3p, hsa-miR-106a-3p, hsa-miR-107, hsa-miR-10b-3p, hsa-miR-1208, hsa-miR-122b-3p, hsa-miR-1250-3p, hsa-miR-1256, hsa-miR-15a-5p, hsa-miR-15b-5p, hsa-miR-16-5p, hsa-miR-1827, hsa-miR-195-5p, hsa-miR-21-3p, hsa-miR-26b-5p, hsa-miR-320a-3p, hsa-miR-338-3p, hsa-miR-3611, hsa-miR-374b-3p, hsa-miR-374c-3p, hsa-miR-423-5p, hsa-miR-424-5p, hsa-miR-4289, hsa-miR-4310,
hsa-miR-4482-3p, hsa-miR-4524a-5p, hsa-miR-4524b-5p, hsa-miR-4530, hsa-miR-4649-3p, hsa-miR-4659a-5p, hsa-miR-4659b-5p, hsa-miR-4711-5p, hsa-miR-4776-3p, hsa-miR-497-5p, hsa-miR-5007-3p, hsa-miR-503-5p, hsa-miR-505-3p, hsa-miR-548aa, hsa-miR-548ac, hsa-miR-548ap-3p, hsa-miR-548b-3p, hsa-miR-548bb-3p, hsa-miR-548d-3p, hsa-miR-548h-3p, hsa-miR-548t-3p, hsa-miR-548z, hsa-miR-5590-5p, hsa-miR-607, hsa-miR-6132,
hsa-miR-622, hsa-miR-646, hsa-miR-6510-5p, hsa-miR-6512-3p, hsa-miR-6720-5p, hsa-miR-6836-5p, hsa-miR-6838-5p, hsa-miR-7112-3p, hsa-miR-7157-5p, hsa-miR-7159-3p, hsa-miR-744-5p, hsa-miR-891b
